Pathway: Attachment of GPI anchor to uPAR
Species: Rattus norvegicus
Database: Reactome, Enrichment Map gene sets
Identifier: R-RNO-162791.1
Note: members projected from human orthologs

Genes (7):
Gpaa1 Pgap1 Pigk Pigs Pigt Pigu Plaur
